Transcription factor: ZNF394 (zinc finger protein 394)
Species: Homo sapiens
Database: ChEA3 tissue library, upper GI
Content: genes co-expressed with the factor in samples of this tissue

Co-expressed genes (300):
IL10RA, RNASE1, LYVE1, SIGLEC7, PTAFR, RP11-548K12.2, ATP8B4, RP11-157G21.2, RP11-101O6.2, TNF, VSIG4, HSPA8P14, CD300LB, CTC-563A5.4, ADGRG5, TFEC, SCB-64M4.1, WDFY4, ARRB1, DPEP2, MED26, WSCD1, ATP6V0E1, MRPS36P1, ANKRD34C,
RPS17P14, RP11-252O18.3, CRISP1, OTP, NLRP14, LRTM2, HNRNPCL1, FOLR2, CCR5, AC000081.2, TNFRSF11A, LAIR1, TLR1, RP11-407N8.4, FPR1, CTD-2290C23.2, ARHGAP25, FDPSP3, CXCR4, RP11-35D5.4, ANKRD30BP1, RP11-355K23B.1, RP11-83M16.4, HLA-DMA, IL4I1,
GPR183, LTC4S, PPM1F, GMFG, LUZP1, SLC5A4P1, HHEX, NIFKP7, RP3-522P13.1, HPGDS, RP11-368M16.6, FMNL1, CCR1, RP11-298A10.1, PDIA3P1, FCER1G, CROCCP4, SCN4B, TYROBP, NXF3, RNF144B, P2RY14, RP3-466I7.1, MS4A6A, ASB1,
RPL13P2, RCSD1, CSF1R, ADSS1, MGAT5, C1QB, RP11-631M21.7, NKAIN3, DPH6, NPM1P50, IL15RA, LEFTY2, HLA-DPB2, RP11-667M19.9, SETD4, ADCY4, TNFRSF1B, RPS20P21, RP11-709P2.1, NAT1, COG8, TPRN, CD93, SLA, GPR171,
F13A1, VMO1, MS4A7, MS4A4A, RP11-934B9.3, LLGL1, PCDH12, CA4, PLD4, ALPK3, RP11-397E7.1, RNASE6, HCK, HNRNPMP1, ZNF209P, SRGN, CTB-187L3.1, CTC-429P9.4, KRT17P7, RP11-341D18.5, LONRF2P2, AC027612.4, GTF2IP3, IGHV3OR16-13, NUDT19P5,
MRC1, RP11-198M15.1, RP11-259G18.1, RP11-557J10.3, SYCE1, CEACAM3, H2AC7, VSIR, PRND, KLHDC7B, RP11-497H16.8, AC005795.1, ABC13-47488600E17.1, FRG1FP, NCF1B, C2CD4B, SETP5, KCNAB2, SLC25A1P5, CD86, EPSTI1, DPH3P1, PAPOLG, LY96, RGS1,
ACAD9, AL049794.1, DOK2, RAB11FIP4, VSIG8, OVGP1, RP13-383K5.4, RP11-297L17.6, TPSB2, RP1-47A17.1, PBX2P1, PPP1R18, PSD4, TMPRSS6, DERL2, SYPL2, RP5-875O13.7, CD36, DENND11, AC008759.1, ZXDA, GP6, FDX1, SLC8A2, CH17-60O17.7,
CLEC4GP1, RPS6KA2, PPP4R3A, KIF17, SPATA31H1, SHISAL2B, ITGB2, GFI1, CMTM4, IKZF1, TNFRSF17, BMS1P13, SSTR1, STARD13, FRMD8, WFDC3, ATP5F1AP2, BTNL9, ASCL2, RP11-204K16.1, INSL3, THEMIS2, MAST3, AP000705.8, TMEM198B,
PREX1, CTD-2370N5.3, ASB11, CIBAR1P1, FBXO10, C1QC, CYTH4, GDF9, RPSAP8, GJA4, TCL1A, TFCP2L1, SLC46A3, KPTN, PDCL3P5, TBXAS1, HS6ST1P1, RPS3AP29, RPL21P32, EVI2B, NINJ1, KDR, RP11-299J3.6, LCA5L, AC009299.5,
RP11-10G12.2, CR848007.5, RPS4XP22, CR769776.3, CHST11, NOTCH4, KRT17P5, SACK1F, DYSF, PML, TATDN2P2, UQCRFS1P1, APLN, USF2, HCLS1, IL6STP1, ZNF799, PPIG, KCNH3, CASTOR2, KRT17P4, MTSS1, NCF4, SLC45A4, MGAT1,
TMSB4X, RPL21, FRG1EP, BMF, ZNF815P, CD33, PTMAP4, KLF2, SPPL2B, PEBP4, RP11-274B21.3, HCST, CCDC85C, OXNAD1, PSTPIP1, PEX16, WDR91, ARHGAP9, TYK2, ZPBP, SSH2, DENND3, STX11, RP11-1070B7.3, ABI3,
EEF1A1P1, IFNLR1, POU5F1, TBC1D13, GATA2, ZMYM2, RP11-562I5.1, F5, CLEC1A, TNFSF10, ERG, TBC1D16, MFNG, AKAP5, RPS23P1, TMEM44, CXCL16, ANKMY1, KCTD10, IGKV1-9, MAFG, AIF1, MYRIP, C1QA, CST3
